Organism: Homo sapiens
Source: Harmonizome dataset GeneSigDB Published Gene Signatures
Set type: PubMedID
Association: gene-PubMedID associations by PubMedID of publication reporting gene signature
Measurement: association by data aggregation

Genes (27):
- CDKN2A-AS1 (CDKN2A antisense RNA 1)
- COPS4 (COP9 signalosome subunit 4)
- ATG12 (autophagy related 12)
- DNAJB9 (DnaJ heat shock protein family (Hsp40) member B9)
- H2AZ1 (H2A.Z variant histone 1)
- FOXO4 (forkhead box O4)
- DCTN3 (dynactin subunit 3)
- TRPV4 (transient receptor potential cation channel subfamily V member 4)
- CFAP410 (cilia and flagella associated protein 410)
- ADPRH (ADP-ribosylarginine hydrolase)
- MAN2A2 (mannosidase alpha class 2A member 2)
- ATP6V1G1 (ATPase H+ transporting V1 subunit G1)
- SZT2 (SZT2 subunit of KICSTOR complex)
- MED21 (mediator complex subunit 21)
- WSCD1 (WSC domain sialate O sulfotransferase 1)
- ATP6V0E1 (ATPase H+ transporting V0 subunit e1)
- PDCD10 (programmed cell death 10)
- CXCL8 (C-X-C motif chemokine ligand 8)
- MMP12 (matrix metallopeptidase 12)
- LYN (LYN proto-oncogene, Src family tyrosine kinase)
- MRPL24 (mitochondrial ribosomal protein L24)
- CKS1B (CDC28 protein kinase regulatory subunit 1B)
- HSPA13 (heat shock protein family A (Hsp70) member 13)
- REST (RE1 silencing transcription factor)
- ZFAND1 (zinc finger AN1-type containing 1)
- UNC45A (unc-45 myosin chaperone A)
- PMEL (premelanosome protein)

Gene list: 16091735-Table2
Study: PMID:16091735
Link: http://genesigdb.org/genesigdb/signaturedetail.jsp?signatureId=16091735-Table2
